Gene list: sclerosis of finger phalanx
Species: Homo sapiens
Database: Harmonizome dataset GWASdb SNP-Phenotype Associations
Description: An elevation in bone density in one or more phalanges of the fingers. Sclerosis is normally detected on a radiograph as an area of increased opacity. (Human Phenotype Ontology, HP_0100899)
Link: http://jjwanglab.org/gwasdb/gwasdb2/gwasdb2/go_trait/HP:0100899
Set type: phenotype
Association: gene-phenotype associations by manual GWAS curation
Measurement: genetic association by data aggregation from genome-wide association and other genetic association studies

Genes (365):
HLA-DRA, IL23R, STAT4, TSBP1, LPP, ATG16L1, NOTCH4, TNXB, BLTP1, OTUD3, ATXN2, ITGAM, HLA-DPA1, ERBB3, BAG6, TAP2, MCCD1, CARINH, HLA-F-AS1, EHMT2, CLEC16A, HLA-DMB, C2, NAA25, CD58,
NKX2-3, ETS1, CTSH, HLA-DQA2, HLA-DQB2, HLA-DRB4, IL13, EVI5, TAGAP, ZGPAT, CFB, TRAF1, TNFRSF1A, TNFSF14, AHI1, TNPO3, LACC1, BTNL2, PUS10, TNIP1, HLA-DQA1, TNFAIP3, GSDMB, CEP43, MST1,
MMEL1, BACH2, GLIS3, ANKRD55, CD86, SIRPG, IL2RA, HLA-DMA, CCR6, CD69, IFIH1, PRKD2, CYP24A1, METTL1, CDSN, PSORS1C1, POU5F1, CTLA4, CBLB, STAT3, SP140, PTPN2, TNFSF15, TCF19, SLC30A7,
KIF1B, BANK1, RNF5, BRD2, NCOA5, SPRED2, PPT2, CDKAL1, ZMIZ1, STAT2, LOC100506459, ITLN1, JAZF1, INAVA, ATXN2L, AGAP2, HORMAD2, SBNO2, DHX16, ICOSLG, AGER, TIMMDC1, MALT1, CD247, CD6,
IGF2, PHRF1, DKKL1, MAPK1, ZNF767P, SKAP2, ICOS, RNASEL, HLA-DPB1, PXK, PLEK, PVT1, ARHGAP31, CD40, CLECL1, CD226, SPATA2, MPV17L2, MERTK, C6orf15, ADAD1, SLC15A2, UBASH3A, BATF, CIMAP1B,
IL7R, CTNNA3, MLANA, ZFP90, LOC100506047, SLC44A4, IL17REL, MACIR, FAM107A, HLA-F, RPS6KB1, KCNMA1, ZBTB46, MANBA, SOX5, PRRC2A, HSPA1L, WHR1, MGAT5, EPS15L1, SKIC2, HCG22, HACE1, PRKRA, SPEF2,
LOC100294145, NELFE, SAE1, AK5, SUMF1, MSH5, MPHOSPH9, MYNN, SNHG28, TMEM39A, CLSTN2, SYK, GRB10, ARHGEF10, GPC5, PVR, ZNF433, KIF21B, VAV2, TRIM31, KANK1, MUCL3, LINC01551, ASAP1, PDZRN4,
CSMD1, LEKR1, NDFIP1, DNAJB11, RAPGEF5, RPL5, RREB1, RELN, FCRL3, NRXN1, MOG, C1GALT1, ALPK2, TRIM2, EGFL6, CHST12, PLCL2, NLRP11, CARMIL1, SLC24A3, TIAM1, TOGARAM2, TLL1, PCSK5, YWHAG,
MET, AXDND1, OPCML, TG, KPNB1, IL12A, LOC100506023, NCKAP5, GPR75-ASB3, SAMD12, VTI1A, POPDC3, POU2F3, FHIT, DDX39B, IMMP2L, HSDL1, ETV6, CDH18, PCDH7, DYSF, DIPK1A, ELMO1, ERBB4, PHACTR2,
HS6ST3, TRIM10, HDAC9, SDCBP2, NXN, TBC1D4, CLDN14, RNF213, PARD3B, TNKS, SMAD3, EFNA5, APBB1IP, MCTP2, CNDP2, GRM7, DGKQ, DPPA2, PKIA, HEMK1, RBMS3, CCHCR1, MAML3, GATC, CYFIP1,
NKAIN2, ALDH1A2, EVA1A, HSD17B2, CD300A, ZNF423, NSD1, CASK, COL27A1, SLIT3, NPHS2, DENND1A, ERG, TGFBR3, LRRC4C, PSORS1C2, ANKRD26P3, GRIK1, NRG1, GALNT17, CTNND2, STX8, E2F5, MAGEB10, TNP2,
RBFOX1, TRAPPC9, ST6GALNAC3, LOC388210, CACNA2D1, CPVL, MUC22, PTCHD1-AS, CPE, KSR2, ARHGEF12, CADM2, MUC21, SYN3, ZBTB20, CRACD, CPNE4, AACS, RIN2, BABAM2, ARHGEF3, TRIM26, ASB3, APOM, DNAAF4,
A2ML1, PLXNA2, CNTN6, ROBO2, OSBP2, NCF4, IL6, EPHA6, SFSWAP, LOC158435, RPS6KA1, ARHGAP17, PPP3CA, ZFP69, IL7, RAB3B, HNRNPLL, RRP1B, ALK, ARMC9, GFI1, AGBL1, KDM4C, TSPAN16, IRAK2,
GRIK4, GIMAP1-GIMAP5, DSCAML1, NOL10, TENM4, CENPM, AGPAT1, CHODL, RSPO2, NPAS3, C1QB, SUSD3, DOCK2, SORBS2, CADPS2, FBXO32, USP8, HPGDS, DNM3, LRRK1, UNC5B, PTGER3, CTNNA2, ICAM3, PDZD2,
CDH11, TTYH2, IL12RB2, HAPLN1, COL25A1, PAK5, TAFA1, MXD1, HDGFL3, DIAPH1, CYB5B, LOC440600, KLRB1, DSCAM, STK39
